Organism: Homo sapiens
Source: Harmonizome dataset HMDB Metabolites of Enzymes
Set type: metabolite
Association: protein-metabolite associations by manual literature curation
Measurement: association by literature curation

Genes (108):
PNLIPRP2 PLCG2 PNLIPRP3 SGMS2 PRKD3 TRPC6 RASGRP1 DGKD CEL MYO9B PRKD2 PNPLA2 ARHGAP29 RASSF1 PNLIP TRPC7 CDC42BPA RASGRP2 DAGLB RASGRP4 DGKH PGS1 DGKE AKAP13 RAPGEF2
BRAF UNC13A PLCH2 KSR2 PLCB3 PLCD1 MOGAT1 CHPT1 STAC3 TRPC3 DGKQ PRKCB ROCK1 PLCZ1 ARAF DGKB PRKCA CDS2 RAF1 UNC13B PLEKHM3 PNPLA4 PNPLA3 PLCD4 VAV3
PRKCQ CDC42BPB GMIP PLEKHM1 PLCH1 MOGAT2 PRKD1 PRKCI LIPC PLCB4 LIPE SLC27A1 PRKCZ DGAT2 LPL DGKA DEF8 PLCB2 MOGAT3 ARHGAP45 PLCG1 AWAT2 AGK GAL3ST1 PRKCE
CDIPT ARHGEF28 TNS2 PLPP3 LIPF PCYT1A PRKCH PRKCD PLPP2 DGAT1 PLCB1 DGAT2L6 ARHGEF2 DGKI SGMS1 AWAT1 UNC13C ROCK2 LIPG PLCE1 KSR1 PITPNM1 PNLIPRP1 CDC42BPG DGKK
VAV2 PLPP1 DGKG DAGLA PRKCG CIT CDS1 PLCD3

Set: DG(24:0/0:0/18:1n9)
Link: http://www.hmdb.ca/metabolites/HMDB56115
